Relations of Homo sapiens ANGPTL4 in MSigDB transcription factor motif sets, through Pathway Commons

ANGPTL4 has its expression controlled by IRF7; IRF8; JUN; MAFG; NFE2; NFE2L1; STAT1; STAT2.